(R)-2-hydroxyglutarate (NAD+) dehydrogenase activity
Pseudomonas aeruginosa PAO1, Gene Ontology annotations

Catalysis of the reaction: (R)-2-hydroxyglutarate + NAD+ = 2-oxoglutarate + NADH + H+.

Identifier: GO:0120568
Parent terms: is a oxidoreductase activity, acting on the CH-OH group of donors, NAD or NADP as acceptor; is a (R)-2-hydroxyglutarate dehydrogenase activity
Aspect: molecular function
Evidence codes: IEA electronic annotation

Genes annotated directly (1):
- serA (D-3-phosphoglycerate dehydrogenase): enables, IEA
